chloride transmembrane transport
Aspergillus nidulans FGSC A4, Gene Ontology annotations

The process in which chloride is transported across a membrane.

Identifier: GO:1902476
Parent terms: is a chloride transport; is a monoatomic anion transmembrane transport
Aspect: biological process
Evidence codes: IBA biological aspect of ancestor; IEA electronic annotation

Genes annotated directly (3):
- ANIA_06909 (protein BEST2): involved in, IEA
- ANIA_04478 (putative cation chloride cotransporter): involved in, IEA
- ANIA_02251 (protein BEST1): involved in, IEA

Genes annotated directly: involved in, IBA (4):
- ANIA_02308 (chloride channel protein)
- ANIA_02730 (sulfate permease sB)
- ANIA_06107 (chloride channel protein clcA)
- ANIA_06311 (chloride channel protein)
